GO term: positive regulation of dendritic cell dendrite assembly
Species: Homo sapiens
Database: Gene Ontology annotations
Description: Any process that activates or increases the frequency, rate or extent of dendritic cell dendrite assembly.
Identifier: GO:2000549
Parent terms: is a positive regulation of plasma membrane bounded cell projection assembly; is a regulation of dendritic cell dendrite assembly
Regulates: positively regulates dendritic cell dendrite assembly
Aspect: biological process
Evidence codes: ISS sequence or structural similarity

Genes annotated directly (1):
- CCL19 (C-C motif chemokine ligand 19): involved in, ISS
